# response to oxygen-glucose deprivation

Organism: Macaca mulatta
Source: Gene Ontology annotations
Aspect: biological process
Evidence codes: IEA electronic annotation

Any process that results in a change in state or activity of a cell or an organism (in terms of movement, secretion, enzyme production, gene expression, etc.) as a result of the deprivation of oxygen and glucose.

Genes annotated directly (1):
- NPPC (natriuretic peptide C): involved in, IEA

Identifier: GO:0090649
Synonyms: response to OGD
Parent terms: is a response to nutrient levels; is a response to decreased oxygen levels
